# regulation of potassium ion transport

Organism: Bos taurus
Source: Gene Ontology annotations
Aspect: biological process
Evidence codes: IEA electronic annotation

Any process that modulates the frequency, rate or extent of the directed movement of potassium ions (K+) into, out of or within a cell, or between cells, by means of some agent such as a transporter or pore.

Genes annotated directly (1):
- KCNG3 (potassium voltage-gated channel modifier subfamily G member 3): involved in, IEA

Further genes annotated to more specific terms (22):
ACTN2, AKAP6, ATP1B3, DPP6, FHL1, GNB2, IGF1, KCNAB1, KCNAB2, KCNH2, KCNIP3, KCNIP4, KCNQ1, KCNRG, KCNS1, KCNS2, KIF5B, NEDD4, NEDD4L, NPPA, PTK2B, WNK4

Identifier: GO:0043266
Synonyms: regulation of K+ transport; regulation of potassium transport
Parent terms: is a regulation of metal ion transport
Regulates: regulates potassium ion transport
Child terms with annotated genes: negative regulation of potassium ion transport (7); positive regulation of potassium ion transport (8); regulation of potassium ion transmembrane transport (20)
